Organism: Homo sapiens
Source: DSigDB
Evidence: PubChem bioassay activity

Targets (2):
- AHR (aryl hydrocarbon receptor): Potency 35.3925 uM
- SMARCA2 (SWI/SNF related BAF chromatin remodeling complex subunit ATPase 2)

Compound: 3-Aminophenol
